Organism: Homo sapiens
Source: Gene Ontology annotations
Aspect: molecular function
Evidence codes: EXP inferred from experiment

Genes annotated directly (1):
- OSBP (oxysterol binding protein): enables, EXP (part of lipid transport; occurs in endoplasmic reticulum-trans-Golgi network membrane contact site; has input cholesterol; has input 1-phosphatidyl-1D-myo-inositol 4-phosphate(3-); has output cholesterol) PMID:24209621

GO term: phosphatidylinositol-4-phosphate-cholesterol exchange activity
Catalysis of the reaction: a 1,2-diacyl-sn-glycero-3-phospho-(1D-myo-inositol 4-phosphate)(out) + cholesterol(in) = 1,2-diacyl-sn-glycero-3-phospho-(1D-myo-inositol 4-phosphate)(in) + cholesterol(out). This reaction results in the exchange of cholesterol for phosphatidylinositol-4-phosphate (PI(4)P) between membranes.
Identifier: GO:0160291
Parent terms: is a phospholipid transfer activity; is a cholesterol transfer activity; is a lipid exchange activity
